EGR1 (early growth response 1)
Homo sapiens, LncTarD

Positively regulated targets (5):
- FOXD2-AS1 (FOXD2 adjacent opposite strand RNA 1): Hepatocellular carcinoma, transcriptional regulation, cell proliferation(+);cell migration(+);WNT/beta-catenin signaling pathway(+);apoptosis process(-); PMID 30929558
- HNF1A-AS1 (HNF1A antisense RNA 1): Gastric cancer, transcriptional regulation, cell cycle(+); PMID 30185552
- LINC01116 (long independently transcribed non-coding RNA 1116): Lung adenocarcinoma, cell proliferation(-);cell migration(-);cell invasion(-);apoptosis process(+); PMID 34090440
- LINC01503 (long independently transcribed non-coding RNA 1503): Gastric cancer, transcriptional regulation, cell proliferation(+);tumorigenesis(+);apoptosis process(-);cell cycle(+); PMID 33145887
- H19 (H19 imprinted maternally expressed transcript): Diabetes mellitus, transcriptional regulation, cancer progression(+); PMID 30815865
